Organism: Homo sapiens
Source: Enrichr library Rare Diseases GeneRIF ARCHS4 Predictions
Set type: genes associated with a disease
Resource: https://www.ncbi.nlm.nih.gov/gene/about-generif

Genes (200):
A1CF A2M ABCD1 ACAA1 ADH6 AGT AGXT ALB ALDH4A1 AMBP ANG ANPEP ANXA11 AP5B1 APOA5 APOBR APOC1 APOC4-APOC2 APOH ARAP1 ARG1 ARHGAP27 ARRB2 ARSA ASGR2
BCL2L1 BCL3 C1RL C2 C3 C4A C5 C8A C8B CD14 CERS2 CFB CHPF2 CHST15 CIDEB CLCN7 CPB2 CTDSP1 CTSA CTSZ CYP27A1 CYP2C9 CYP4F3 DNM2 EFHD2
EHBP1L1 ELF4 EML3 F11 F2 F7 FCGRT FGA FGG FGL1 FKBP8 FMNL1 FTCD FURIN G6PC1 GAA GAK GJB1 GLYCTK GMIP GNAI2 GPSM3 GRINA GRK2 GRN
H6PD HCK HGD HLA-B HLA-E HNF4A HP HPR HPX IKBKG IL13RA1 ISY1-RAB43 ITIH1 ITIH2 ITIH3 ITIH4 KHNYN LAMP1 LAPTM5 LASP1 LGALS9 LRCH4 LRG1 LRP10 MAN2B1
MAP3K11 MAPKAPK2 MAT1A MBL2 MGAT1 MGAT4B MINK1 MOGS MST1 MVP MYO9B NADK NAGLU NBEAL2 NR1H4 NR1I2 NUCB1 OGFR ORM1 ORM2 OSCAR PAH PARP10 PCK2 PLCB2
PLEKHO2 PLG PLXND1 PNPLA6 POR PPM1M PPP1R18 PPP6R2 PRKCD PROC PRODH2 PSAP R3HDM4 RAB5C RARA RHOG RIN3 RPS6KA1 RRBP1 RXRA SAA4 SBNO2 SDF4 SEC16B SECTM1
SELENOP SERPINA1 SERPINA4 SERPINA7 SERPIND1 SERPINF2 SIPA1 SIRPA SLC12A9 SLC15A3 SLC2A2 SLC38A10 SLC38A3 SLC66A2 SLCO2B1 SPI1 STAT6 STK40 STXBP2 SUN2 TBC1D2B TCIRG1 TEP1 TGFB1 TGFBR2
TGOLN2 THEMIS2 TLN1 TMBIM1 TMEM127 TNFRSF14 TNFRSF1A TNFRSF1B TNIP1 TOM1 TPCN1 TPP1 TRAPPC14 TYK2 TYMP UGT2B10 UGT2B7 UNC93B1 VASP VSIR VTN WAS WDR81 ZSWIM8 ZYX

Gene list: Hemochromatosis type 3
